Phenotype: decreased protein localization to chromatin at replication origin
Species: Schizosaccharomyces pombe
Database: PomBase single-locus phenotype annotations
Description: A cell phenotype observed in the vegetative growth phase of the life cycle in which the localization of a protein to chromatin at replication origins is decreased.
Identifier: FYPO:0003950
Synonyms: decreased protein localisation to chromatin at replication origin; decreased protein localization to chromatin at replication origins during vegetative growth; reduced protein localization to chromatin at replication origin
Parent terms: is a decreased protein localization to chromatin during vegetative growth
Child terms with annotated genes: decreased protein localization to chromatin at late replication origin (3)

Genes whose perturbation gives this phenotype (11):
- swi1 (replication fork protection complex subunit Swi1): swi1delta (deletion, Chromatin immunoprecipitation experiment) PMID:21518960
- cdc10 (DNA-binding transcription factor, MBF transcription factor complex subunit Cdc10): cdc10-129 (amino_acid_mutation, Not assayed or wild type, Chromatin immunoprecipitation experiment) PMID:12925774
- cdc20 (DNA polymerase epsilon catalytic subunit Cdc20): cdc20-ct1 (amino_acid_mutation, Not assayed or wild type, Chromatin immunoprecipitation experiment) PMID:22718908; cdc20-deltaN (partial_amino_acid_deletion, Not assayed or wild type, Chromatin immunoprecipitation experiment) PMID:22718908
- orc2 (origin recognition complex subunit Orc2): orc2-3HA (fusion_or_chimera, Not assayed or wild type, Chromatin immunoprecipitation experiment) PMID:12419251
- cdc2 (cyclin-dependent protein kinase Cdk1/Cdc2): cdc2-33 (amino_acid_mutation, Not assayed or wild type, Chromatin immunoprecipitation experiment) PMID:12419251
- hsk1 (Dbf4(Dfp1)-dependent protein kinase Hsk1): hsk1-89 (amino_acid_mutation, Not assayed or wild type, Chromatin immunoprecipitation experiment) PMID:21518960
- cdc13 (G2/M B-type cyclin Cdc13): cdc13+ (wild_type, Overexpression, Chromatin immunoprecipitation experiment) PMID:12419251; cdc13+ (wild_type, Knockdown, Chromatin immunoprecipitation experiment) PMID:12419251
- sld3 (DNA replication pre-initiation complex subunit Sld3): sld3-10 (amino_acid_mutation, Not assayed or wild type, Western blot assay) PMID:12006645
- rad4 (BRCT domain protein Rad4): rad4-116 (amino_acid_mutation, Not assayed or wild type, Chromatin immunoprecipitation experiment) PMID:21945095
- cdc18 (MCM loader): cdc18+ (wild_type, Overexpression, Chromatin immunoprecipitation experiment) PMID:12419251
- orc1 (origin recognition complex subunit Orc1): orp1-4 (unknown, Not assayed or wild type, Chromatin immunoprecipitation experiment) PMID:12419251

Further genes annotated to more specific terms (3):
- rap1 (telomere-binding protein Rap1)
- rif1 (telomere length regulator Rif1)
- sds21 (serine/threonine protein phosphatase PP1 catalytic subunit Sds21)
